# regulation of primary metabolic process (part 1 of 2)

Organism: Homo sapiens
Source: Harmonizome dataset GO Biological Process Annotations 2015
Set type: biological process

Any process that modulates the frequency, rate or extent of the chemical reactions and pathways within a cell or an organism involving those compounds formed as a part of the normal anabolic and catabolic processes. These processes take place in most, if not all, cells of the organism. (Gene Ontology, GO_0080090)

Genes (5080):
A2M, AADAC, AAMDC, AARS1, AATF, ABCA1, ABCA2, ABCA7, ABCD2, ABCG1, ABHD14B, ABHD5, ABI1, ABL1, ABLIM1, ABLIM2, ABLIM3, ABRA, ABRAXAS1, ABT1, ACACB, ACAD8, ACADL, ACADVL, ACD,
ACE, ACER1, ACER2, ACO1, ACOD1, ACR, ACSL1, ACSL3, ACSL6, ACTL6A, ACTL6B, ACTN1, ACTN2, ACTN4, ACTR5, ACTR8, ACVR1, ACVR1B, ACVR1C, ACVR2A, ACVR2B, ACVRL1, ADAM17, ADAM8, ADAM9,
ADAR, ADARB1, ADCY1, ADCY2, ADCY3, ADCY4, ADCY5, ADCY6, ADCY7, ADCY8, ADCY9, ADCYAP1, ADCYAP1R1, ADD1, ADGRF5, ADIPOQ, ADIRF, ADM, ADNP, ADNP2, ADORA1, ADORA2A, ADORA2B, ADORA3, ADRA1B,
ADRA2A, ADRA2B, ADRA2C, ADRB1, ADRB2, ADRB3, ADRM1, AEBP1, AEBP2, AFAP1L2, AFF1, AFF2, AFF3, AFF4, AGAP2, AGER, AGO1, AGO2, AGO3, AGO4, AGRN, AGT, AGTR1, AGTR2, AHCTF1,
AHCYL1, AHI1, AHNAK, AHR, AHRR, AHSG, AICDA, AIDA, AIF1, AIFM1, AIM2, AIMP2, AIP, AIPL1, AIRE, AJUBA, AKAP12, AKAP13, AKAP17A, AKAP5, AKAP6, AKAP9, AKIRIN2, AKNA, AKR1C3,
AKT1, AKT1S1, AKT2, AKTIP, ALK, ALKBH4, ALOX12, ALS2, ALX1, ALX3, ALX4, ALYREF, AMBP, AMBRA1, AMH, ANAPC1, ANAPC10, ANAPC11, ANAPC2, ANAPC4, ANAPC5, ANAPC7, ANG, ANGPT1, ANGPT4,
ANGPTL3, ANGPTL8, ANHX, ANKAR, ANKLE2, ANKRA2, ANKRD1, ANKRD17, ANKRD2, ANKRD26, ANKRD30A, ANKRD33, ANKRD42, ANKRD49, ANKRD54, ANOS1, ANP32A, ANP32B, ANXA1, ANXA2, ANXA3, ANXA4, AP2A1, APAF1, APBB1,
APBB2, APBB3, APC, APCS, APEX1, APLF, APLP1, APLP2, APOA1, APOA2, APOA5, APOB, APOBEC1, APOBEC3F, APOBEC3G, APOBEC3H, APOC1, APOC2, APOC3, APOD, APOE, APOM, APP, AQP1, AR,
ARAF, AREG, ARF4, ARFGAP1, ARFGEF1, ARGFX, ARGLU1, ARHGAP22, ARHGAP35, ARHGEF11, ARHGEF2, ARID1A, ARID1B, ARID2, ARID3A, ARID3B, ARID3C, ARID4A, ARID4B, ARID5A, ARID5B, ARL2BP, ARL6IP5, ARMCX3, ARNT,
ARNT2, ARPP19, ARR3, ARRB1, ARRB2, ARRDC3, ARRDC4, ARV1, ARX, ASB1, ASB9, ASCC1, ASCC2, ASCC3, ASCL1, ASCL2, ASCL3, ASCL4, ASF1A, ASF1B, ASH1L, ASH2L, ASNS, ASPH, ASTL,
ASXL1, ASXL2, ASXL3, ATAD2, ATAD2B, ATCAY, ATF1, ATF2, ATF3, ATF4, ATF5, ATF6, ATF6B, ATF7, ATF7IP, ATF7IP2, ATG10, ATG14, ATG4B, ATG5, ATG7, ATM, ATMIN, ATN1, ATOH1,
ATOH7, ATOH8, ATP1A1, ATP1B4, ATP2B4, ATP5IF1, ATP6V0D1, ATP7A, ATP8B1, ATR, ATRAID, ATRX, ATXN1, ATXN1L, ATXN2, ATXN3, ATXN3L, ATXN7, ATXN7L3, AURKA, AURKAIP1, AURKB, AVP, AVPI1, AVPR1A,
AVPR2, AXIN1, AXIN2, AZIN1, AZIN2, AZU1, BABAM1, BABAM2, BACE2, BACH1, BACH2, BAD, BAG4, BAG5, BAG6, BAHD1, BAK1, BAMBI, BANK1, BANP, BARD1, BARHL1, BARHL2, BARX1, BARX2,
BASP1, BATF, BATF2, BATF3, BAX, BAZ1A, BAZ1B, BAZ2A, BAZ2B, BBS4, BBS7, BBX, BCAP31, BCAR3, BCAS3, BCCIP, BCDIN3D, BCL10, BCL11A, BCL11B, BCL2, BCL2L10, BCL2L11, BCL2L12, BCL2L13,
BCL3, BCL6, BCL6B, BCL7A, BCL9, BCL9L, BCLAF1, BCOR, BCORL1, BDKRB1, BDKRB2, BDNF, BDP1, BEND6, BEX1, BEX3, BHLHA15, BHLHA9, BHLHE22, BHLHE23, BHLHE40, BHLHE41, BHMT, BID, BIRC2,
BIRC3, BIRC5, BIRC6, BIRC7, BIRC8, BLM, BLOC1S2, BLZF1, BMAL1, BMAL2, BMP10, BMP15, BMP2, BMP3, BMP4, BMP5, BMP6, BMP7, BMP8A, BMP8B, BMPER, BMPR1A, BMPR1B, BMPR2, BNC1,
BNC2, BOK, BOLL, BPTF, BRAF, BRCA1, BRCA2, BRCC3, BRD2, BRD3, BRD4, BRD7, BRD8, BRD9, BRDT, BRF1, BRF2, BRIP1, BRMS1, BRMS1L, BRPF1, BRWD1, BRWD3, BSCL2, BST2,
BSX, BTAF1, BTF3, BTG1, BTG2, BTK, BTRC, BUB1, BUB1B, BUB3, BUD23, BUD31, BZW1, C14orf39, C1D, C1QBP, C1QTNF1, C1QTNF12, C1QTNF2, C1QTNF3, C2, C2CD3, C3, C4BPA, C4BPB,
C5, C5AR1, C6, C7, C8A, C8B, C8G, C9, CA9, CAB39, CACTIN, CACUL1, CACYBP, CALCA, CALCOCO1, CALCR, CALCRL, CALR, CAMK1, CAMK1D, CAMK2A, CAMK2D, CAMK2N1, CAMK2N2, CAMK4,
CAMKK2, CAMP, CAMTA1, CAMTA2, CAND1, CAND2, CAP1, CAP2, CAPN15, CAPN3, CAPRIN1, CAPRIN2, CARD10, CARD11, CARD14, CARD16, CARD17P, CARD18, CARD8, CARD9, CARF, CARHSP1, CARM1, CARTPT, CASC3,
CASK, CASP1, CASP10, CASP14, CASP2, CASP3, CASP7, CASP8, CASP8AP2, CASP9, CAST, CASZ1, CAT, CAV1, CAV3, CAVIN1, CAVIN4, CBFA2T2, CBFA2T3, CBFB, CBL, CBLB, CBLC, CBX1, CBX2,
CBX3, CBX4, CBX5, CBX6, CBX7, CBX8, CBY1, CC2D1A, CC2D1B, CCAR1, CCAR2, CCBE1, CCDC22, CCDC59, CCDC62, CCDC85B, CCDC88A, CCDC88C, CCK, CCKBR, CCL19, CCL2, CCL20, CCL21, CCL3,
CCL5, CCN1, CCN2, CCNA1, CCNA2, CCNB1, CCNB2, CCNB3, CCNC, CCND1, CCND2, CCND3, CCNE1, CCNE2, CCNG1, CCNH, CCNK, CCNL1, CCNL2, CCNQ, CCNT1, CCNT2, CCNY, CCNYL1, CCR2,
CCR7, CD109, CD24, CD27, CD276, CD28, CD300A, CD36, CD38, CD3D, CD3E, CD4, CD40, CD44, CD46, CD55, CD59, CD74, CD80, CD81, CD86, CDA, CDAN1, CDC14B, CDC16,
CDC20, CDC23, CDC25A, CDC25B, CDC25C, CDC26, CDC27, CDC37, CDC42, CDC45, CDC5L, CDC6, CDC7, CDC73, CDCA2, CDCA7, CDCA7L, CDH1, CDH13, CDK1, CDK11A, CDK11B, CDK12, CDK13, CDK2,
CDK2AP1, CDK4, CDK5, CDK5R1, CDK5R2, CDK5RAP1, CDK5RAP2, CDK5RAP3, CDK7, CDK8, CDK9, CDKN1A, CDKN1B, CDKN1C, CDKN2A, CDKN2B, CDKN2C, CDKN2D, CDKN3, CDON, CDT1, CDX1, CDX2, CDX4, CDYL,
CEBPA, CEBPB, CEBPD, CEBPE, CEBPG, CEBPZ, CELA1, CELF1, CELF3, CELF4, CELF6, CELSR2, CEMIP, CENPB, CENPE, CENPF, CENPK, CENPU, CEP290, CEP43, CER1, CERS1, CFB, CFH, CFI,
CFLAR, CFP, CGA, CGGBP1, CHAC1, CHAF1B, CHCHD3, CHD1, CHD2, CHD3, CHD4, CHD5, CHD6, CHD7, CHD8, CHD9, CHEK1, CHEK2, CHI3L1, CHMP1A, CHORDC1, CHP1, CHP2, CHRD, CHRDL1,
CHRM1, CHRM2, CHRM3, CHRM4, CHRM5, CHRNA3, CHRNB2, CHTOP, CHUK, CHURC1, CHURC1-FNTB, CIAO1, CIAO3, CIART, CIB1, CIC, CIDEA, CIDEB, CIDEC, CIITA, CIPC, CIRBP, CIRSR, CISH, CITED1,
CITED2, CITED4, CKAP2, CKS1B, CKS2, CLCF1, CLEC3B, CLIP3, CLK1, CLK2, CLK3, CLK4, CLN3, CLN6, CLN8, CLOCK, CLPX, CLSPN, CLTC, CLU, CMKLR1, CNBP, CNEP1R1, CNKSR3, CNOT1,
CNOT10, CNOT11, CNOT2, CNOT3, CNOT6, CNOT6L, CNOT7, CNOT8, CNOT9, CNPPD1, CNPY2, CNR1, CNTF, CNTN2, COA3, COA8, COL1A1, COL28A1, COL4A3, COL6A3, COL7A1, COMMD1, COMMD10, COMMD2, COMMD3,
COMMD4, COMMD5, COMMD6, COMMD7, COMMD8, COMMD9, COMT, COP1, COPRS, COPS2, COPS5, COPS8, COX11, CPAMD8, CPB2, CPEB1, CPEB2, CPEB3, CPSF4, CPT1A, CR1, CRABP2, CRADD, CRB2, CREB1,
CREB3, CREB3L1, CREB3L2, CREB3L3, CREB3L4, CREB5, CREBBP, CREBL2, CREBRF, CREBZF, CREG1, CREM, CRH, CRHR1, CRIM1, CRIPAK, CRIPTO, CRK, CRKL, CRLF1, CRLF3, CRTAP, CRTC1, CRTC2, CRTC3,
CRX, CRY1, CRY2, CRYAB, CRYM, CSDC2, CSDE1, CSF1, CSF1R, CSF2, CSF3, CSK, CSNK1D, CSNK2A1, CSNK2A2, CSNK2A3, CSNK2B, CSPG4, CSRNP1, CSRNP2, CSRNP3, CSRP3, CST1, CST11, CST2,
CST3, CST4, CST5, CST6, CST7, CST8, CST9, CST9L, CSTA, CSTB, CSTL1, CTBP1, CTBP2, CTC1, CTCF, CTCFL, CTDNEP1, CTDP1, CTDSP1, CTDSP2, CTDSPL, CTF1, CTH, CTIF, CTNNB1,
CTNNBIP1, CTNND1, CTNND2, CTR9, CTSC, CTSH, CUL1, CUL2, CUL3, CUL4A, CUL4B, CUL7, CUX1, CUX2, CWC22, CXCL10, CXCL11, CXCL8, CXCL9, CXCR4, CXXC1, CYCS, CYFIP2, CYLD, CYP17A1,
CYP1B1, CYP27B1, CYP7A1, CYTL1, DAB1, DAB2, DAB2IP, DACH1, DACH2, DACT1, DAP, DAPK1, DAPK3, DAXX, DAZ1, DAZAP1, DAZL, DBF4B, DBNDD2, DBNL, DBP, DBX1, DBX2, DCAF1, DCAF6,
DCANP1, DCC, DCTN1, DDI2, DDIT3, DDIT4, DDN, DDR2, DDRGK1, DDX1, DDX11, DDX17, DDX20, DDX25, DDX39B, DDX3X, DDX41, DDX5, DDX54, DEAF1, DEDD, DEDD2, DEK, DELE1, DENND4A,
DEPDC1, DEPTOR, DFFA, DGKQ, DHCR24, DHCR7, DHFR, DHH, DHX33, DHX34, DHX36, DIABLO, DICER1, DIO2, DIRAS1, DIRAS2, DIRAS3, DISC1, DKK1, DKK3, DLAT, DLC1, DLD, DLG1, DLGAP5,
DLL1, DLL4, DLX1, DLX2, DLX3, DLX4, DLX5, DLX6, DMAP1, DMBX1, DMD, DMRT1, DMRT2, DMRT3, DMRTA1, DMRTA2, DMRTB1, DMRTC2, DMTF1, DMTN, DNA2, DNAAF4, DNAJA1, DNAJA3, DNAJB11,
DNAJB5, DNAJB6, DNAJB9, DNAJC1, DNAJC10, DNAJC15, DNAJC17, DNAJC2, DNAJC3, DNM2, DNMT1, DNMT3A, DNMT3B, DNMT3L, DNTTIP1, DNTTIP2, DOCK7, DOK7, DOT1L, DPEP1, DPF1, DPF2, DPF3, DPPA2, DPPA3,
DPPA4, DPRX, DPY30, DR1, DRAP1, DRD1, DRD2, DRD3, DRD4, DRD5, DRGX, DROSHA, DSCC1, DSG4, DTD1, DTD2, DTHD1, DTX1, DUOXA1, DUOXA2, DUS2, DUSP1, DUSP10, DUSP12, DUSP14,
DUSP16, DUSP18, DUSP19, DUSP2, DUSP21, DUSP22, DUSP26, DUSP3, DUSP4, DUSP5, DUSP6, DUSP7, DUSP8, DUSP9, DUX1, DUX4L4, DUXA, DVL1, DVL2, DVL3, DYNAP, DYNLL1, DYRK1A, DYRK1B, DYRK2,
E2F1, E2F2, E2F3, E2F4, E2F5, E2F6, E2F7, E2F8, E4F1, EAF1, EAF2, EAPP, EBF1, EBF2, EBF3, EBF4, EBI3, ECD, ECM1, ECSIT, ECT2, EDA, EDA2R, EDEM1, EDF1,
EDN1, EDN3, EDNRA, EDNRB, EDRF1, EED, EEF1A1, EEF1A2, EEF1D, EEF2, EEFSEC, EFCAB6, EFEMP1, EFNA1, EFNA5, EGF, EGFR, EGLN1, EGLN2, EGLN3, EGR1, EGR2, EGR3, EGR4, EHD4,
EHF, EHMT1, EHMT2, EID1, EID2, EID2B, EID3, EIF1, EIF1B, EIF2A, EIF2AK1, EIF2AK2, EIF2AK3, EIF2AK4, EIF2B1, EIF2B2, EIF2B3, EIF2B4, EIF2B5, EIF2S1, EIF3A, EIF3B, EIF3C, EIF3CL, EIF3D,
EIF3E, EIF3F, EIF3G, EIF3H, EIF3I, EIF3J, EIF3K, EIF3L, EIF3M, EIF4A2, EIF4A3, EIF4B, EIF4E, EIF4E1B, EIF4E2, EIF4E3, EIF4EBP1, EIF4EBP2, EIF4EBP3, EIF4G1, EIF4G2, EIF4G3, EIF4H, EIF5, EIF5A,
EIF5A2, EIF5AL1, EIF5B, ELANE, ELAVL1, ELAVL2, ELF1, ELF2, ELF3, ELF4, ELF5, ELK1, ELK3, ELK4, ELL, ELL2, ELL3, ELOA, ELOA2, ELOA3BP, ELOA3DP, ELOB, ELOC, ELOF1, ELP1,
ELP2, ELP3, ELP4, ELP5, ELP6, EMP2, EMSY, EMX1, EMX2, EN1, EN2, ENC1, ENG, ENO1, ENPP1, ENPP7, ENTPD5, ENY2, EOMES, EP300, EPAS1, EPC1, EPC2, EPCAM, EPGN,
EPHA1, EPHA4, EPHA5, EPHA7, EPHA8, EPHX2, EPM2AIP1, EPO, EPRS1, ERBB2, ERBB3, ERBB4, ERC1, ERCC1, ERCC2, ERCC3, ERCC4, ERCC6, EREG, ERF, ERFE, ERG, ERN1, ERN2, ERP29,
ERRFI1, ESCO1, ESCO2, ESF1, ESPL1, ESR1, ESR2, ESRP1, ESRP2, ESRRA, ESRRB, ESRRG, ESX1, ETF1, ETS1, ETS2, ETV1, ETV2, ETV3, ETV3L, ETV4, ETV5, ETV6, ETV7, EVX1,
EVX2, EWSR1, EXOSC3, EXTL3, EYA1, EYA2, EYA3, EYA4, EZH1, EZH2, F12, F2, F2R, F2RL1, F3, FABP1, FABP3, FABP4, FADD, FADS1, FAF1, FAM120B, FAM162A, FAM170A, FANCI,
FAS, FASLG, FASTK, FBH1, FBLN1, FBP1, FBXL5, FBXO2, FBXO22, FBXO43, FBXO5, FBXO7, FBXW11, FBXW7, FCER1A, FCN3, FECH, FEM1A, FEM1B, FER, FERD3L, FETUB, FEV, FEZF1, FEZF2,
FGF1, FGF10, FGF13, FGF16, FGF18, FGF19, FGF2, FGF21, FGF23, FGF4, FGF7, FGF8, FGF9, FGFR1, FGFR2, FGFR3, FGFR4, FGL1, FGR, FHIT, FHL2, FHL5, FHOD1, FIGLA, FIGN,
FIGNL1, FIS1, FITM2, FIZ1, FKBP14, FKBP1A, FKTN, FLCN, FLI1, FLII, FLNA, FLOT2, FLT1, FLT3, FLT3LG, FLT4, FMN2, FMR1, FN1, FNDC1, FNIP1, FNIP2, FNTA, FOS, FOSB,
FOSL1, FOSL2, FOXA1, FOXA2, FOXA3, FOXB1, FOXB2, FOXC1, FOXC2, FOXD1, FOXD2, FOXD3, FOXD4, FOXD4L1, FOXD4L3, FOXD4L4, FOXD4L5, FOXD4L6, FOXE1, FOXE3, FOXF1, FOXF2, FOXG1, FOXH1, FOXI1,
FOXI2, FOXI3, FOXJ1, FOXJ2, FOXJ3, FOXK1, FOXK2, FOXL1, FOXL2, FOXM1, FOXN1, FOXN2, FOXN3, FOXN4, FOXO1, FOXO3, FOXO4, FOXP1, FOXP2, FOXP3, FOXP4, FOXQ1, FOXR1, FOXR2, FOXS1,
FPR1, FRS2, FRYL, FSHB, FSHR, FST, FSTL1, FSTL3, FUBP1, FUBP3, FURIN, FUS, FXR1, FXR2, FYN, FZD1, FZD10, FZD2, FZD4, FZD5, FZD6, FZD7, FZD8, FZR1, G6PD,
GAB1, GABARAPL2, GABBR1, GABBR2, GABPA, GABPB1, GABPB2, GADD45A, GADD45B, GADD45G, GAL, GALR1, GALR2, GALR3, GAPDH, GAPDHS, GAS1, GAS6, GAS7, GATA1, GATA2, GATA3, GATA4, GATA5, GATA6,
GATAD1, GATAD2A, GATAD2B, GATC, GBA1, GBX1, GBX2, GCFC2, GCG, GCGR, GCK, GCKR, GCLC, GCM1, GCM2, GCN1, GDF1, GDF10, GDF11, GDF15, GDF2, GDF3, GDF5, GDF6, GDF7,
GDF9, GDNF, GFI1, GFI1B, GFPT1, GFRA2, GGA1, GGA3, GH1, GHR, GHRH, GHRHR, GHRL, GHSR, GIGYF2, GIPC1, GIPR, GJA1, GLG1, GLI1, GLI2, GLI3, GLI4, GLIS1, GLIS2,
GLIS3, GLMN, GLMP, GLO1, GLP1R, GLRX2, GMCL1, GMEB1, GMEB2, GMFB, GMFG, GMNN, GNA12, GNAI2, GNAI3, GNAL, GNAQ, GNG3, GNG7, GNL3, GNMT, GOLM1, GON4L, GOSR2, GPBP1,
GPBP1L1, GPC3, GPD1, GPD1L, GPER1, GPI, GPLD1, GPR161, GPR21, GPR3, GPR37, GPR52, GPR65, GPR87, GPRC5B, GPS1, GPS2, GPX1, GRB10, GRB7, GREM1, GREM2, GRHL1, GRHL2, GRHL3,
GRIN1, GRIN2A, GRIN2C, GRIP1, GRM1, GRM2, GRM3, GRM4, GRM5, GRM7, GRM8, GSAP, GSC, GSC2, GSK3A, GSK3B, GSN, GSTP1, GSX1, GSX2, GTF2A1, GTF2A1L, GTF2A2, GTF2B, GTF2E1,
GTF2E2, GTF2F1, GTF2F2, GTF2H1, GTF2H3, GTF2H4, GTF2H5, GTF2I, GTF2IRD1, GTF2IRD2, GTF2IRD2B, GTF3A, GTPBP1, GTPBP4, GUCA1A, GUCA1B, GUCA1C, GUCA2A, GUCA2B, GUCY1A1, GUCY1A2, GUF1, GZF1, GZMA, H1-5,
H1-8, H2AX, H2AZ1, HABP4, HACD3, HACE1, HAND1, HAND2, HAP1, HAS3, HAT1, HAX1, HBE1, HBEGF, HBP1, HBZ, HCAR2, HCFC1, HCFC2, HCK, HCRT, HDAC1, HDAC10, HDAC11, HDAC2,
HDAC3, HDAC4, HDAC5, HDAC6, HDAC7, HDAC8, HDAC9, HDGF, HDGFL1, HEATR1, HELLS, HELT, HELZ2, HERC5, HERPUD1, HES1, HES2, HES3, HES4, HES5, HES6, HES7, HESX1, HEXB, HEXIM1,
HEXIM2, HEY1, HEY2, HEYL, HFE, HGF, HGS, HHATL, HHEX, HIC1, HIC2, HIF1A, HIF1AN, HIF3A, HINFP, HINT1, HIP1, HIPK1, HIPK2, HIPK3, HIRA, HIVEP1, HIVEP2, HIVEP3, HJV,
HLF, HLTF, HLX, HMBOX1, HMG20A, HMG20B, HMGA1, HMGA2, HMGB1, HMGB2, HMGB3, HMGB4, HMGCR, HMGN1, HMGN5, HMGXB4, HMOX1, HMSD, HMX1, HMX2, HMX3, HNF1A, HNF1B, HNF4A, HNF4G,
HNRNPA2B1, HNRNPAB, HNRNPD, HNRNPDL, HNRNPF, HNRNPH1, HNRNPK, HNRNPLL, HNRNPUL1, HOMEZ, HOPX, HOXA1, HOXA10, HOXA11, HOXA13, HOXA2, HOXA3, HOXA4, HOXA5, HOXA6, HOXA7, HOXA9, HOXB1, HOXB13, HOXB2,
HOXB3, HOXB4, HOXB5, HOXB6, HOXB7, HOXB8, HOXB9, HOXC10, HOXC11, HOXC12, HOXC13, HOXC4, HOXC5, HOXC6, HOXC8, HOXC9, HOXD1, HOXD10, HOXD11, HOXD12, HOXD13, HOXD3, HOXD4, HOXD8, HOXD9,
HP1BP3, HPN, HPRT1, HPX, HR, HRAS, HRC, HRG, HRH1, HRH2, HRH3, HRH4, HSBP1, HSD17B13, HSF1, HSF2, HSF4, HSF5, HSP90AB1, HSP90B1, HSPA2, HSPA5, HSPA8, HSPB1, HSPBP1,
HSPD1, HSPE1, HTATIP2, HTATSF1, HTR1A, HTR1B, HTR1E, HTR2A, HTR2B, HTR2C, HTR4, HTRA2, HUS1, HYAL2, HYOU1, IARS1, IARS2, IBTK, ICAM1, ICE1, ICE2, ICMT, ID1, ID2, ID3,
ID4, IDE, IER3, IFI16, IFI27, IFI6, IFITM3, IFNA10, IFNA14, IFNA16, IFNA17, IFNA2, IFNA21, IFNA4, IFNA5, IFNA6, IFNA7, IFNA8, IFNAR2, IFNB1, IFNE, IFNG, IFNK, IFNL1, IFNW1,
IFT52, IFT54, IFT57, IFT74, IFT88, IGBP1, IGF1, IGF1R, IGF2, IGF2BP1, IGF2BP2, IGF2BP3, IGFBP1, IGFBP3, IGFBP4, IGFBP5, IGFBP7, IGHMBP2, IGSF1, IHH, IKBKB, IKBKG, IKZF1, IKZF2, IKZF3,
IKZF4, IKZF5, IL10, IL11, IL12A, IL12B, IL13, IL15, IL16, IL17A, IL17F, IL18, IL1A, IL1B, IL1RN, IL2, IL20, IL21, IL22RA2, IL23A, IL23R, IL24, IL25, IL26, IL27,
IL27RA, IL3, IL31RA, IL33, IL34, IL4, IL5, IL6, IL6R, IL6ST, IL7R, IL9, ILF2, ILF3, ILK, ILKAP, IMP3, IMPACT, INCA1, ING1, ING2, ING3, ING4, ING5, INHA,
INHBA, INHBB, INHBC, INHBE, INO80, INO80B, INO80C, INO80D, INO80E, INPP5B, INPP5J, INPP5K, INS, INSIG1, INSIG2, INSL3, INSM1, INSM2, INSR, INTS1, IQGAP1, IQGAP3, IRAK1, IRAK1BP1, IRAK2,
IRAK3, IREB2, IRF1, IRF2, IRF2BP1, IRF2BP2, IRF2BPL, IRF3, IRF4, IRF5, IRF6, IRF7, IRF8, IRF9, IRS1, IRS2, IRS4, IRX1, IRX2, IRX3, IRX4, IRX5, IRX6, ISG15, ISL1,
ISL2, IST1, ISX, ITCH, ITGA1, ITGA2, ITGA5, ITGA6, ITGA8, ITGAV, ITGB1, ITGB1BP1, ITGB2, ITGB3, ITGB3BP, ITIH1, ITIH2, ITIH3, ITIH4, ITIH5, ITIH6, ITLN1, ITM2B, IWS1, JADE1,
JAG1, JAK2, JAK3, JARID2, JAZF1, JDP2, JMJD1C, JMJD6, JMY, JTB, JUN, JUNB, JUND, JUP, KANK1, KANK2, KAT2A, KAT2B, KAT5, KAT6A, KAT6B, KAT7, KAT8, KCNE2, KCNIP3,
KCTD1, KCTD13, KDELR3, KDM1A, KDM1B, KDM2A, KDM2B, KDM3A, KDM3B, KDM4A, KDM4B, KDM4C, KDM4D, KDM4E, KDM5A, KDM5B, KDM5C, KDM6B, KDM7A, KDM8, KDR, KEAP1, KHDRBS1, KHDRBS2, KHDRBS3,
KHK, KHSRP, KIDINS220, KIF14, KIRREL1, KIRREL2, KISS1R, KIT, KITLG, KLF1, KLF10, KLF11, KLF12, KLF13, KLF15, KLF16, KLF17, KLF2, KLF3, KLF4, KLF5, KLF6, KLF7, KLF8, KLF9,
KLHDC3, KLHL22, KLHL25, KLHL31, KLKB1, KMT2A, KMT2B, KMT2C, KMT2D, KMT2E, KMT5A, KMT5B, KMT5C, KNDC1, KNG1, KPNA1, KPNA2, KPNA6, KRABD1, KRABD2, KRABD4, KRABD5, KRAS, KRT17, L3MBTL1,
L3MBTL2, L3MBTL3, L3MBTL4, LACRT, LAG3, LAMTOR1, LAMTOR2, LAMTOR5, LANCL2, LARP1, LARP4B, LARP6, LARS1, LARS2, LAT, LATS1, LATS2, LAX1, LBH, LBP, LBX1, LBX2, LCK, LCMT1, LCN1,
LCOR, LCORL, LCP2, LDB1, LDB2, LDLR, LDLRAD3, LDLRAD4, LDLRAP1, LEF1, LEFTY1, LEFTY2, LEO1, LEP, LEPR, LEUTX, LGR4, LHCGR, LHX1, LHX2, LHX3, LHX4, LHX5, LHX6, LHX8,
LHX9, LIF, LIG3, LILRB1, LIMD1, LIMK1, LIMS1, LIN28A, LIN28B, LIN54, LIPG, LITAF, LMCD1, LMF1, LMNA, LMNTD2, LMO1, LMO2, LMO3, LMO4, LMX1A, LMX1B, LONP1, LONP2, LOXL2,
LOXL3, LPAR1, LPAR2, LPAR3, LPCAT1, LPIN1, LPIN2, LPIN3, LPXN, LRIF1, LRP4, LRP5, LRP6, LRP8, LRPPRC, LRRFIP1, LRRK1, LRRK2, LRRN3, LRRTM3, LSM14A, LSM14B, LSR, LTB, LTB4R2,
LTBP4, LTF, LUM, LXN, LYL1, LYN, LZTR1, LZTS1, MACC1, MACROH2A1, MACROH2A2, MAD1L1, MAD2L1, MAD2L2, MADD, MAEL, MAF, MAF1, MAFA, MAFB, MAFF, MAFG, MAFK, MAGEA1, MAGEC2,
MAGED1, MAGI3, MAGOH, MAK, MALSU1, MALT1, MAML1, MAML2, MAML3, MAMLD1, MAMSTR, MAOB, MAP2K1, MAP2K2, MAP2K3, MAP2K4, MAP2K5, MAP2K6, MAP2K7, MAP3K1, MAP3K10, MAP3K11, MAP3K12, MAP3K13, MAP3K14,
MAP3K15, MAP3K19, MAP3K2, MAP3K20, MAP3K21, MAP3K3, MAP3K4, MAP3K5, MAP3K6, MAP3K7, MAP3K8, MAP3K9, MAP4K1, MAP4K2, MAP4K5, MAPK1, MAPK10, MAPK11, MAPK12, MAPK13, MAPK14, MAPK15, MAPK3, MAPK7, MAPK8,
MAPK8IP1, MAPK8IP3, MAPK9, MAPKAPK2, MAPKAPK3, MAPKAPK5, MAPRE3, MARK2, MAS1, MAST2, MAVS, MAX, MAZ, MBD1, MBD2, MBD3, MBD3L1, MBD3L3, MBD3L4, MBIP, MBNL1, MBNL2, MBNL3, MBTD1, MBTPS1,
MBTPS2, MC1R, MC2R, MC3R, MC4R, MC5R, MCF2L, MCIDAS, MCRS1, MCTS1, MDFI, MDFIC, MDK, MDM2, MDM4, ME1, ME2, MEAF6, MECOM, MECP2, MED1, MED10, MED11, MED12, MED12L,
MED13, MED13L, MED14, MED15, MED16, MED17, MED18, MED19, MED20, MED21, MED22, MED23, MED24, MED25, MED26, MED27, MED28, MED29, MED30, MED31, MED4, MED6, MED7, MED8, MED9,
MEF2A, MEF2C, MEF2D, MEFV, MEGF8, MEIS1, MEIS2, MEIS3, MELTF, MEN1, MEOX1, MEOX2, MEPCE, MESP1, MESP2, MET, METAP1, MGA, MGMT, MICAL1, MICAL2, MID1IP1, MID2, MIDEAS, MIDN,
MIER1, MIER2, MIER3, MIF, MIF4GD, MIS18A, MISO1, MITF, MIXL1, MKNK1, MKNK2, MKX, MLH1, MLIP, MLLT1, MLLT10, MLLT11, MLLT3, MLLT6, MLST8, MLX, MLXIP, MLXIPL, MLYCD, MMD,
MMD2, MMP14, MMP9, MMS19, MNAT1, MNDA, MNT, MNX1, MOB2, MORF4L1, MORF4L2, MOS, MOSPD1, MOV10, MPHOSPH8, MPV17L2, MRAP, MRAP2, MRE11, MRGBP, MRPL12, MRTFA, MRTFB, MSC, MSGN1,
MSH2, MSH3, MSH6, MSL3, MSRB2, MST1R, MSTN, MSX1, MSX2, MT3, MTA1, MTA2, MTA3, MTCH1, MTCL2, MTDH, MTERF1, MTERF2, MTERF3, MTERF4, MTF1, MTF2, MTG1, MTG2, MTHFR,
MTIF2, MTNR1A, MTOR, MTPN, MTRF1, MUC1, MUC20, MUL1, MUSK, MVP, MXD1, MXD3, MXD4, MXI1, MYADM, MYB, MYBBP1A, MYBL1, MYBL2, MYC, MYCBP, MYCBP2, MYCL, MYCN, MYDGF,
MYF5, MYF6, MYH6, MYLIP, MYNN, MYO6, MYOCD, MYOD1, MYOG, MYPOP, MYRF, MYSM1, MYT1, MYT1L, MZF1, N4BP1, N4BP2L2, NAA15, NAA16, NAB1, NAB2, NACA, NACC1, NACC2, NAIP,
NAMPT, NANOG, NANOS1, NANOS2, NANOS3, NAP1L2, NAT14, NBAS, NBN, NCBP1, NCBP2, NCK1, NCK2, NCKAP1L, NCOA1, NCOA2, NCOA3, NCOA4, NCOA5, NCOA6, NCOA7, NCOR1, NCOR2, NDFIP1, NDFIP2,
NDN, NDP, NDUFA13, NDUFS4, NECAB3, NEDD4, NEDD4L, NEDD8, NEIL1, NEK1, NEK10, NEK4, NEK5, NEK6, NELFA, NELFB, NELFCD, NELFE, NELL1, NEO1, NEURL1, NEUROD1, NEUROD2, NEUROD4, NEUROD6,
NEUROG1, NEUROG2, NEUROG3, NF1, NF2, NFAM1, NFAT5, NFATC1, NFATC2, NFATC2IP, NFATC3, NFATC4, NFE2, NFE2L1, NFE2L2, NFE2L3, NFE4, NFIA, NFIB, NFIC, NFIL3, NFIX, NFKB1, NFKB2, NFKBIA,
NFKBIB, NFKBID, NFKBIL1, NFKBIZ, NFRKB, NFX1, NFXL1, NFYA, NFYB, NFYC, NGDN, NGF, NGFR, NHERF1, NHERF4, NHLH1, NHLH2, NHLRC1, NIBAN1, NIF3L1, NIPBL, NKAP, NKD1, NKD2, NKRF,
NKX1-2, NKX2-1, NKX2-2, NKX2-3, NKX2-4, NKX2-5, NKX2-6, NKX2-8, NKX3-1, NKX3-2, NKX6-1, NKX6-2, NKX6-3, NLE1, NLK, NLRC3, NLRC4, NLRC5, NLRP1, NLRP12, NLRP2, NLRP3, NMI, NOBOX, NOC2L

Link: http://amigo.geneontology.org/amigo/term/GO:0080090
